KIF13B (Homo sapiens): relations recorded in curated interaction databases

KIF13B interacts with ADAP1 (IntAct/DIP) [PMID 21057110]; AFDN (IntAct/BioGRID) [PMID 27173435]; AGAP1 (IntAct/BioGRID) [PMID 27173435]; ANKRD34A (IntAct/BioGRID) [PMID 27173435]; ARF6 (BioGRID) [PMID 15923660]; ASB7 (IntAct/BioGRID) [PMID 28514442, 33961781]; BAG2 (IntAct/BioGRID) [PMID 30021884]; BAIAP2 (IntAct/BioGRID) [PMID 27173435]; BCL6 (IntAct/BioGRID) [PMID 16147992]; CAMSAP2 (IntAct/BioGRID) [PMID 27173435]; CAV1 (BioGRID) [PMID 34079125]; CBY1 (IntAct/BioGRID) [PMID 27173435]; CCDC85A (BioGRID) [PMID 33961781]; CCR1 (BioGRID) [PMID 33961781]; CDC25B (IntAct/BioGRID) [PMID 27173435]; CDC25C (IntAct/BioGRID) [PMID 27173435]; CDK16 (IntAct/BioGRID) [PMID 27173435]; CFTR (IntAct) [PMID 36012204]; CGN (IntAct/BioGRID) [PMID 27173435]; CHEK1 (IntAct/BioGRID) [PMID 27173435]; CRTC1 (IntAct/BioGRID) [PMID 27173435]; CRTC2 (IntAct/BioGRID) [PMID 27173435]; CRTC3 (IntAct/BioGRID) [PMID 27173435]; CSNK1A1 (IntAct/BioGRID) [PMID 27173435]; CUL3 (IntAct/BioGRID) [PMID 21145461].
KIF13B interacts with CWC25 (IntAct/BioGRID) [PMID 27173435]; DACT3 (IntAct/BioGRID) [PMID 27173435]; DCLK1 (IntAct/BioGRID) [PMID 27173435]; DCP1A (IntAct/BioGRID) [PMID 27173435]; DCP1B (IntAct/BioGRID) [PMID 27173435]; DEK (IntAct/BioGRID) [PMID 30021884]; DENND1A (IntAct/BioGRID) [PMID 27173435]; DENND4A (IntAct/BioGRID) [PMID 27173435]; DENND4C (IntAct/BioGRID) [PMID 27173435]; DEPDC1B (IntAct/BioGRID) [PMID 27173435]; DLG1 (IntAct/BioGRID/HPRD) [PMID 10859302]; DLG4 (IntAct/BioGRID/HPRD) [PMID 10859302]; EDC3 (IntAct/BioGRID) [PMID 27173435]; EIF4E2 (IntAct/BioGRID) [PMID 27173435]; FAM110A (IntAct/BioGRID) [PMID 27173435]; FAM110B (IntAct/BioGRID) [PMID 27173435]; FAM53C (IntAct/BioGRID) [PMID 27173435]; FGD6 (IntAct/BioGRID) [PMID 27173435]; GAB2 (IntAct/BioGRID) [PMID 27173435]; GIGYF1 (IntAct/BioGRID) [PMID 27173435]; GIGYF2 (IntAct/BioGRID) [PMID 27173435]; GOT1 (BioGRID) [PMID 33961781]; HDAC4 (IntAct/BioGRID) [PMID 27173435]; HDAC5 (IntAct/BioGRID) [PMID 27173435]; HDAC7 (IntAct/BioGRID) [PMID 27173435].
KIF13B interacts with INPP5E (IntAct/BioGRID) [PMID 27173435]; INS (BioGRID) [PMID 32457219]; KCNK3 (IntAct) [PMID 36012204]; KCTD3 (IntAct/BioGRID) [PMID 27173435]; KIF1B (IntAct/BioGRID) [PMID 27173435, 29395067]; KIF1C (IntAct/BioGRID) [PMID 27173435, 33961781, 36931259]; KIF23 (BioGRID) [PMID 31586073]; KIFBP (IntAct/BioGRID) [PMID 28514442, 33961781]; KLC3 (IntAct/BioGRID) [PMID 27173435]; KSR1 (IntAct/BioGRID) [PMID 27173435]; LAMTOR1 (BioGRID) [PMID 34079125]; LARP1 (IntAct/BioGRID) [PMID 27173435]; LIMA1 (IntAct/BioGRID) [PMID 27173435]; LINC02910 (BioGRID) [PMID 33961781]; LPIN3 (IntAct/BioGRID) [PMID 27173435]; LRFN1 (IntAct/BioGRID) [PMID 27173435]; MAGI1 (IntAct/BioGRID) [PMID 27173435]; MAML2 (BioGRID) [PMID 27173435]; MAP3K21 (IntAct/BioGRID) [PMID 27173435]; MAPKAP1 (IntAct/BioGRID) [PMID 27173435]; MARK2 (IntAct/BioGRID) [PMID 19615732, 20194617]; MAST3 (IntAct/BioGRID) [PMID 27173435]; MELK (IntAct/BioGRID) [PMID 27173435]; MICALL1 (IntAct/BioGRID) [PMID 27173435]; MTFR1L (IntAct/BioGRID) [PMID 27173435].
KIF13B interacts with MYH9 (IntAct/BioGRID) [PMID 26496610]; NADK (IntAct/BioGRID) [PMID 27173435]; NAV1 (IntAct/BioGRID) [PMID 27173435]; NF1 (IntAct/BioGRID) [PMID 27173435]; NRAS (BioGRID) [PMID 30639242]; NTRK1 (BioGRID) [PMID 25921289]; OSBPL6 (IntAct/BioGRID) [PMID 27173435]; PAK4 (IntAct/BioGRID) [PMID 27173435]; PANK2 (IntAct/BioGRID) [PMID 27173435]; PHLDB2 (IntAct/BioGRID) [PMID 27173435]; PLEKHA5 (IntAct/BioGRID) [PMID 27173435]; PLEKHA7 (IntAct/BioGRID) [PMID 27173435]; PPM1H (IntAct/BioGRID) [PMID 27173435]; PPP1CA (BioGRID) [PMID 19094064]; PTPN13 (IntAct/BioGRID) [PMID 27173435]; PTPN14 (IntAct/BioGRID) [PMID 27173435]; RAB11A (BioGRID) [PMID 34079125]; RAB11FIP2 (IntAct/BioGRID) [PMID 27173435]; RAB4A (BioGRID) [PMID 34079125]; RALGPS2 (IntAct/BioGRID) [PMID 27173435]; RASAL2 (IntAct/BioGRID) [PMID 27173435]; REEP3 (IntAct/BioGRID) [PMID 27173435]; RFFL (BioGRID) [PMID 30659120]; RIGI (BioGRID) [PMID 32513696]; RIN3 (IntAct) [PMID 31413325].
KIF13B interacts with RPTOR (IntAct/BioGRID) [PMID 27173435]; RTKN (IntAct/BioGRID) [PMID 27173435]; SEPTIN10 (BioGRID) [PMID 34079125]; SF3B3 (BioGRID) [PMID 34133714]; SFN (IntAct/BioGRID) [PMID 36931259]; SH3BP4 (IntAct/BioGRID) [PMID 27173435]; SH3PXD2A (IntAct/BioGRID) [PMID 27173435]; SH3RF3 (IntAct/BioGRID) [PMID 27173435]; SIPA1L1 (IntAct/BioGRID) [PMID 27173435]; SRGAP2 (IntAct/BioGRID) [PMID 27173435]; SRSF12 (IntAct/BioGRID) [PMID 27173435]; STARD13 (IntAct/BioGRID) [PMID 27173435]; STX17 (BioGRID) [PMID 33961781]; STX7 (BioGRID) [PMID 34079125]; SYDE1 (IntAct/BioGRID) [PMID 27173435]; TANC2 (IntAct/BioGRID) [PMID 27173435]; TBC1D1 (IntAct/BioGRID) [PMID 27173435]; TBC1D25 (IntAct/BioGRID) [PMID 27173435]; TERF2 (BioGRID) [PMID 20811636]; TESK2 (IntAct/BioGRID) [PMID 27173435]; TGFBI (BioGRID) [PMID 33961781]; TIAM1 (IntAct/BioGRID) [PMID 27173435]; TRIM28 (BioGRID) [PMID 29955894]; TRIM33 (BioGRID) [PMID 36261009]; TRIM67 (BioGRID) [PMID 36215168].
KIF13B interacts with UFL1 (BioGRID) [PMID 32807901]; USP21 (IntAct/BioGRID) [PMID 27173435]; VIRMA (BioGRID) [PMID 29507755]; WEE1 (IntAct/BioGRID) [PMID 27173435]; YWHAB (IntAct/BioGRID) [PMID 20194617, 28514442, 33961781, 36931259]; YWHAE (BioGRID) [PMID 35271311]; YWHAG (IntAct/BioGRID) [PMID 36931259]; YWHAH (IntAct/BioGRID) [PMID 36931259]; YWHAQ (IntAct/BioGRID) [PMID 36931259]; YWHAZ (IntAct/BioGRID) [PMID 35271311, 36931259]; ZBTB21 (IntAct/BioGRID) [PMID 27173435]; ZNF638 (IntAct/BioGRID) [PMID 27173435]; ZRANB1 (BioGRID) [PMID 35944360].